Organism: Schizosaccharomyces pombe
Source: Gene Ontology annotations
Aspect: biological process
Evidence codes: IBA biological aspect of ancestor

Genes annotated directly (1):
- tgp1: involved in, IBA

GO term: glycerophosphodiester transmembrane transport
The process in which a glycerophosphodiester is transported across a membrane. Glycerophosphodiesters are small molecules composed of glycerol-3-phosphate and an alcohol, for example, glycerophosphoinositol.
Identifier: GO:0001407
Parent terms: is a organophosphate ester transport; is a transmembrane transport
